GO term: CD8 receptor binding
Species: Macaca mulatta
Database: Gene Ontology annotations
Description: Binding to a CD8, a receptor found on the surface of thymocytes and cytotoxic and suppressor T-lymphocytes.
Identifier: GO:0042610
Parent terms: is a signaling receptor binding
Aspect: molecular function
Evidence codes: IEA electronic annotation

Genes annotated directly (1):
- LCK (LCK proto-oncogene, Src family tyrosine kinase): enables, IEA
